# unmethylated CpG binding

Organism: Homo sapiens
Source: Gene Ontology annotations
Aspect: molecular function
Evidence codes: EXP inferred from experiment; IDA direct assay; IEA electronic annotation; ISS sequence or structural similarity

Binding to uan nmethylated CpG motif. Unmethylated CpG dinucleotides are often associated with gene promoters.

Genes annotated directly (9):
- KDM2A (lysine demethylase 2A): enables, IDA PMID:29276034; IEA
- DNMT3A (DNA methyltransferase 3 alpha): enables, EXP PMID:29414941
- TLR9 (toll like receptor 9): enables, ISS; IEA
- KMT2A (lysine methyltransferase 2A): enables, IDA PMID:16990798; IDA PMID:20010842; IDA PMID:29276034; IEA
- KDM2B (lysine demethylase 2B): enables, IDA PMID:29276034; IEA
- CXXC1 (CXXC finger protein 1): enables, IDA PMID:10688657; IEA
- KMT2B (lysine methyltransferase 2B): enables, IDA PMID:29276034; IEA
- FBXL19 (F-box and leucine rich repeat protein 19): enables, IDA PMID:29276034; IEA
- MBD1 (methyl-CpG binding domain protein 1): enables, IDA PMID:29276034

Identifier: GO:0045322
Parent terms: is a sequence-specific DNA binding
